decreased aggression
Mus musculus (genes given as human orthologs), Harmonizome dataset MPO Gene-Phenotype Associations

when compared to controls, subjects exhibit less than the normal level of domineering, assault posture and/or hostile physical action (Mammalian Phenotype Ontology, MP_0005656)

Link: http://www.informatics.jax.org/searches/Phat.cgi?id=MP:0005656
Set type: phenotype
Association: gene-phenotype associations from phenotyping studies of knockout mice
Measurement: association by various assays depending on phenotype

Genes (42):
- RGS2 (regulator of G protein signaling 2)
- BBS2 (Bardet-Biedl syndrome 2)
- KIRREL3 (kirre like nephrin family adhesion molecule 3)
- NDUFS4 (NADH:ubiquinone oxidoreductase subunit S4)
- LAMA2 (laminin subunit alpha 2)
- PTGS2 (prostaglandin-endoperoxide synthase 2)
- ARX (aristaless related homeobox)
- EN2 (engrailed homeobox 2)
- NOS1 (nitric oxide synthase 1)
- MKKS (MKKS centrosomal shuttling protein)
- TP73 (tumor protein p73)
- ESR1 (estrogen receptor 1)
- GDI1 (GDP dissociation inhibitor 1)
- OXT (oxytocin/neurophysin I prepropeptide)
- BBS1 (Bardet-Biedl syndrome 1)
- GRIN1 (glutamate ionotropic receptor NMDA type subunit 1)
- APBA2 (amyloid beta precursor protein binding family A member 2)
- GTF2IRD1 (GTF2I repeat domain containing 1)
- ZIC2 (Zic family zinc finger 2)
- MC5R (melanocortin 5 receptor)
- TRPC2 (transient receptor potential cation channel subfamily C member 2 (pseudogene))
- BBS4 (Bardet-Biedl syndrome 4)
- GRN (granulin precursor)
- GAD2 (glutamate decarboxylase 2)
- EGR1 (early growth response 1)
- OPHN1 (oligophrenin 1)
- TPGS1 (tubulin polyglutamylase complex subunit 1)
- DST (dystonin)
- TSN (translin)
- GRIA1 (glutamate ionotropic receptor AMPA type subunit 1)
- DRD2 (dopamine receptor D2)
- RGS4 (regulator of G protein signaling 4)
- AVPR1B (arginine vasopressin receptor 1B)
- TACR1 (tachykinin receptor 1)
- CYP19A1 (cytochrome P450 family 19 subfamily A member 1)
- ABL2 (ABL proto-oncogene 2, non-receptor tyrosine kinase)
- MAP6 (microtubule associated protein 6)
- LSAMP (limbic system associated membrane protein)
- GNG2 (G protein subunit gamma 2)
- FMR1 (fragile X messenger ribonucleoprotein 1)
- RORB (RAR related orphan receptor B)
- SYN3 (synapsin III)
